Phenotype: resistance to chemicals: decreased (myriocin)
Species: Nakaseomyces glabratus CBS 138
Database: Candida Genome Database phenotype annotations
Parent terms: is a resistance to chemicals: decreased

Genes whose perturbation gives this phenotype (2):
- ERG6 (sterol 24-C-methyltransferase): null, haploid, classical genetics PMID:39477913
- YPK2 (putative protein kinase YPK2): null, haploid, classical genetics PMID:42429439
